microRNA set: Cerebral Infarction
Species: Homo sapiens
Database: miEAA, MNDR precursor

microRNAs (141):
hsa-let-7a-1, hsa-let-7a-2, hsa-let-7a-3, hsa-let-7f-1, hsa-let-7f-2, hsa-mir-1-1, hsa-mir-1-2, hsa-mir-101-1, hsa-mir-101-2, hsa-mir-103a-1, hsa-mir-103a-2, hsa-mir-103b-1, hsa-mir-103b-2, hsa-mir-105-1, hsa-mir-105-2, hsa-mir-1184-1, hsa-mir-1233-1, hsa-mir-1233-2, hsa-mir-124-1, hsa-mir-124-2, hsa-mir-124-3, hsa-mir-125b-1, hsa-mir-125b-2, hsa-mir-128-1, hsa-mir-128-2,
hsa-mir-1285-1, hsa-mir-1285-2, hsa-mir-129-1, hsa-mir-129-2, hsa-mir-1302-1, hsa-mir-1302-2, hsa-mir-1302-3, hsa-mir-1302-4, hsa-mir-1302-5, hsa-mir-1302-6, hsa-mir-1302-7, hsa-mir-1302-8, hsa-mir-133a-1, hsa-mir-133a-2, hsa-mir-135a-1, hsa-mir-135a-2, hsa-mir-138-1, hsa-mir-138-2, hsa-mir-151a, hsa-mir-153-1, hsa-mir-153-2, hsa-mir-16-1, hsa-mir-16-2, hsa-mir-181a-1, hsa-mir-181a-2,
hsa-mir-181b-1, hsa-mir-181b-2, hsa-mir-194-1, hsa-mir-194-2, hsa-mir-196a-1, hsa-mir-196a-2, hsa-mir-1972-1, hsa-mir-199a-1, hsa-mir-199a-2, hsa-mir-19b-1, hsa-mir-19b-2, hsa-mir-203a, hsa-mir-218-1, hsa-mir-218-2, hsa-mir-24-1, hsa-mir-24-2, hsa-mir-26a-1, hsa-mir-26a-2, hsa-mir-29b-1, hsa-mir-29b-2, hsa-mir-30c-1, hsa-mir-30c-2, hsa-mir-3130-1, hsa-mir-3130-2, hsa-mir-3179-1,
hsa-mir-3179-2, hsa-mir-3179-3, hsa-mir-320b-1, hsa-mir-320b-2, hsa-mir-320c-1, hsa-mir-320c-2, hsa-mir-320d-1, hsa-mir-320d-2, hsa-mir-329-1, hsa-mir-329-2, hsa-mir-371a, hsa-mir-376a-1, hsa-mir-376a-2, hsa-mir-378d-1, hsa-mir-378d-2, hsa-mir-450a-1, hsa-mir-450a-2, hsa-mir-451a, hsa-mir-486-1, hsa-mir-509-1, hsa-mir-509-2, hsa-mir-509-3, hsa-mir-512-1, hsa-mir-512-2, hsa-mir-513a-1,
hsa-mir-513a-2, hsa-mir-514a-1, hsa-mir-514a-2, hsa-mir-514a-3, hsa-mir-515-1, hsa-mir-515-2, hsa-mir-516a-1, hsa-mir-516a-2, hsa-mir-516b-1, hsa-mir-516b-2, hsa-mir-518a-1, hsa-mir-518a-2, hsa-mir-519a-1, hsa-mir-519a-2, hsa-mir-521-1, hsa-mir-521-2, hsa-mir-526a-1, hsa-mir-526a-2, hsa-mir-548a-1, hsa-mir-548a-2, hsa-mir-548a-3, hsa-mir-548d-1, hsa-mir-548d-2, hsa-mir-550a-1, hsa-mir-550a-2,
hsa-mir-550a-3, hsa-mir-550b-1, hsa-mir-550b-2, hsa-mir-663a, hsa-mir-664a, hsa-mir-7-1, hsa-mir-7-2, hsa-mir-7-3, hsa-mir-9-1, hsa-mir-9-2, hsa-mir-9-3, hsa-mir-92a-1, hsa-mir-92a-2, hsa-mir-941-1, hsa-mir-941-3, hsa-mir-941-4
